# BUL1 (ubiquitin-ubiquitin ligase BUL1)

Organism: Saccharomyces cerevisiae
Source: TFLink, small- and large-scale evidence

Targets (223):
AAD15, AAD3, ADH7, ADR1, AIM17, AIM7, AIR1, ARE2, ARG4, ARI1, ARO8, ASF1, ASI2, ATG22, BFA1, BLM10, BNI1, BOI1, BUD23, BUD27, BUD8, BUL1, CDC14, CDC21, CDC40,
CDC5, CDS1, CHS1, CKS1, CLN1, COG1, COQ1, COT1, COX5B, COY1, CPR1, CSE4, CSL4, CTF18, CTS2, CUP9, DAN4, DAS2, DAT1, DIT1, DMA2, DPB4, DPH1, DST1, DXO1,
ECM23, ECM3, EPL1, ERG1, ERG28, ERG5, ERG8, ERJ5, FAL1, FLC2, FRE5, FRQ1, FRT1, FYV1, GAD1, GAT2, GCV1, GCV2, GIS3, GLC7, GLK1, GPX1, GRH1, GSY1, GSY2,
GTO1, GYP7, HIF1, HRK1, HSP104, HSP26, HSP30, HSP82, HST3, IGD1, IMG2, IRC8, ISR1, ISU2, IZH4, JHD2, JIP3, KGD1, KIN3, KIN4, KRE29, LDS2, LOH1, LSM1, LYS5,
MAF1, MAL12, MDH2, MDR1, MND1, MNN2, MRPL19, MRPL22, MSS1, MTC5, MTF2, MUP1, MXR1, NAF1, NCP1, NDE1, NEJ1, NFU1, NNF1, NOC4, NPP2, NRG1, NTH2, NUP49, OLE1,
OSM1, PCL1, PCL2, PDR5, PEX14, PEX32, PGM2, PIC2, POP7, POS5, PPM1, PRE7, PRS3, PRY2, PST1, PTM1, QCR2, QCR6, RBA50, RCR2, RDS1, REC107, REH1, RHO2, RIB3,
RIM8, RNH202, RPB8, RPC53, RPN10, RPS20, RRG1, RRP46, RSR1, RTG2, RTR1, RVB1, RXT3, SAP4, SCT1, SDS24, SEC20, SEC63, SEG2, SFK1, SHM2, SIS2, SMB1, SPI1, SPO74,
SPS1, SSL2, SSU1, STB1, STB6, STF2, STM1, STO1, STP3, STP4, SVS1, SWI4, SYM1, TDA1, THI13, TIF35, TOS4, TPA1, TPO2, TPO4, TPS2, TRM13, TSC10, TSL1, TVP23,
TY1A-PR2, TY1B-DR3, TY1B-ER1, TY1B-PR2, UBC1, UGA2, USV1, UTR1, VAB2, VHR2, VPS74, XRS2, YDC1, YEA4, YGP1, YJR084W, YOR1, YOX1, YPK2, YPS1, YPT10, YRO2, ZWF1
